# GLOBAL DEVELOPMENTAL DELAY, ABSENT OR HYPOPLASTIC CORPUS CALLOSUM, AND DYSMORPHIC FACIES

Organism: Homo sapiens
Source: Rat Genome Database disease ontology annotations
Evidence codes: IAGP association of genotype and phenotype

An intellectual disability syndrome apparent soon after birth with neonatal hypotonia, poor feeding, and respiratory insufficiency followed by delayed psychomotor development and intellectual disability with poor speech. Brain imaging shows aplasia or hypoplasia of the corpus callosum. (OMIM)

Genes annotated directly (1):
- ZNF148 (zinc finger protein 148): IAGP from ClinVar; IAGP from OMIM; IAGP from ClinVar PMID:12840224; 1 more

Identifier: DOID:9005641
Synonyms: GDACCF; ZNF148-RELATED CONDITION
Parent terms: is a intellectual disability; is a Facies; is a Agenesis of Corpus Callosum; is a Developmental Disabilities
